Organism: Homo sapiens
Source: ChEA3 tissue library, breast
Content: genes co-expressed with the factor in samples of this tissue

Co-expressed genes (300):
PTOV1, INAFM1, PCED1A, ZNF865, SELENOO, ZNF524, NME3, FIZ1, IRF3, RAB11B, FKBP2, RPL28, ZNF444, DNAJC4, ZNF358, YJU2B, RFNG, TCEA2, LRCH4, SSBP4, BCL3, FAM193B, MTMR9LP, ACBD4, PRAF2,
WBP1, CLASRP, MZF1, TAFAZZIN, SNRNP70, RING1, TP53I13, INO80E, SLC75A1, CCDC106, WASH3P, NAT14, METTL26, FASTK, CHKB, SIGIRR, ZNF276, HEXD, ROGDI, TBC1D17, YPEL3, TLE5, FAAP20, BTBD2, WASH7P,
CDK9, ENKD1, ZBTB48, DPP7, MBD6, WASHC1, SF3A2, ZNF579, PLA2G4B, MCRIP1, GPS2, TMEM198B, PNKP, TMEM259, BICRA, SLC25A28, HDAC7, PIDD1, CAMTA2, FBXW5, SPPL2B, D2HGDH, FAM156B, EML3, TRMT2A,
DMAP1, ZNF775, ABCA7, TMEM86B, ABHD17A, PPP1R12C, ZNF316, NPDC1, EPN1, MAP1LC3A, SIRT6, VEGFB, TRABD, TNFRSF14, PHF1, HCFC1R1, B3GAT3, CSNK1G2, RNPEPL1, ATP6V0C, DMPK, DTX3, SLC25A29, ARL6IP4, STX4,
FAM89B, FBXO46, PIGQ, PGLS, AP1G2, LIME1, APBB3, SCAND1, PHPT1, ATP5F1D, HMG20B, ZNF446, FAM174C, FAAP100, IDUA, CEMP1, CLIP3, ZNF784, CST3, ARHGDIA, SIX5, POLL, SORBS3, SCAMP4, ZBTB45,
UBXN6, PTMS, ZNF205, ZNF76, VPS9D1, TMEM175, RHOT2, FHIP2B, NOXA1, PIP5K1C, INPP5E, ZFTRAF1, REX1BD, MIB2, AP000347.4, UCKL1, CTDSP1, NAA80, MKNK2, TEPSIN, RAB24, MAN2C1, ZMIZ2, ZNF787, GSDMD,
SGSH, NME4, PAXX, MVB12A, CTBP1, SCAF1, GSK3A, CIRBP, CCDC61, GLI4, AKAP8L, AGER, STK11, TTLL3, XAB2, LMF1, SIRT3, ABHD14B, CYBC1, SHFL, INTS11, TESK1, TUBG2, MED16, CCS,
MXD4, FBXL15, AKAP17A, NISCH, FBRSL1, GIGYF1, DENND4B, FAM167B, TNFSF12, ARSA, UBALD1, LEMD2, TBCB, NT5C, SGSM2, TMEM8B, ATG4B, CLCN7, GPS1, RTL8C, MYL5, FAHD2CP, KAT2A, LIMD2, ANAPC2,
HSF4, MED25, DUS1L, MRPL55, FBXW4, RBCK1, SDR39U1, UCN, LENG8, TNK2, ANTKMT, ECHDC2, FLOT1, OXLD1, LMF2, FZR1, RNF166, ZNF692, RABEP2, SELENOM, PLPPR2, SPRN, CSNK1D, COQ4, LTBP3,
MBD3, EVA1B, SLC38A10, RUSF1, CHKB-CPT1B, NRN1L, SCRN2, ARHGEF1, C1orf159, AKT1S1, TOM1, TYK2, AGAP6, CDRT4, CRIPAK, SF1, P4HTM, VAMP2, USP20, TSSC4, TMEM184B, AGAP3, PICK1, CAPNS1, MTA1,
FLYWCH1, MAP2K7, ESS2, PPP6R1, PPP6R2, MAP2K2, TBC1D10B, PPOX, H1-10, DCXR, METTL25B, TMEM129, CPT1B, RBPMS, KPTN, FBRS, RAB11FIP3, TRAPPC14, TBC1D10C, MPV17, CAPN10, RP4-800G7.2, TAF6L, PABPN1, REPIN1,
RASAL3, PRR12, TAF1C, CTXN1, CCDC159, ZNF213, SHC2, GRK2, GPR137, CCL19, SYMPK, KCTD13, PBX2, LZTR1, PAM16, FKBP8, ENTPD6, CABIN1, CHCHD10, GRAP, TECR, SPATC1L, CCNL2, MYO15B, CDK5RAP3

Transcription factor: ZNF580 (zinc finger protein 580)
